Structure: otic lateral line neuromast
Species: Danio rerio
Database: Alliance of Genome Resources curated wild-type expression
Description: Neuromast that is part of the otic lateral line. (Also see Anatomical Atlas entry for lateral line by T. Whitfield.)
Identifier: ZFA:0000136
Synonyms: neuromast otic; neuromasts otic
Parent terms: is a neuromast; part of otic lateral line
Aspect: zebrafish anatomy

Genes expressed here (13):
- dla (deltaA): (Larval:Days 7-13, RNA in situ) PMID:18305259; (Larval:Day 5, RNA in situ) PMID:18305259; 1 more
- zfp36l1b (ZFP36 like 1 zinc finger CCCH-type b): (Larval:Day 5, RNA in situ)
- s100t (S100 calcium binding protein T): (Larval:Day 5, RNA in situ)
- ndrg3b (ndrg family member 3b): (Larval:Day 5, RNA in situ)
- gmds (GDP-mannose 4,6-dehydratase): (Larval:Day 5, RNA in situ)
- gnb1a (G protein subunit beta 1a): (Larval:Day 5, RNA in situ)
- atp2b1a (ATPase plasma membrane Ca2+ transporting 1a): (Larval:Day 5, RNA in situ)
- hspa5 (heat shock protein family A (Hsp70) member 5): (Larval:Day 5, RNA in situ)
- tmem184a (transmembrane protein 184a): (Larval:Day 5, RNA in situ)
- scn1bb (sodium channel, voltage-gated, type I, beta b): (Larval:Day 5, immunohistochemistry) PMID:19020043
- pabpc1b (poly A binding protein, cytoplasmic 1 b): (Larval:Day 5, RNA in situ)
- stat3 (signal transducer and activator of transcription 3 (acute-phase response factor)): (Larval:Day 5, RNA in situ)
- vgll4b (vestigial-like family member 4b): (Larval:Day 5, RNA in situ) PMID:29454044
